Organism: Homo sapiens
Source: Probes & Drugs

Targets (5):
- LMNA (lamin A/C): biochemical pActivity 8.49
- KDM4E (lysine demethylase 4E): biochemical pActivity 4.6
- ALDH1A1 (aldehyde dehydrogenase 1 family member A1): biochemical pActivity 4.4
- FTL (ferritin light chain): biochemical pActivity 5.45
- POLB (DNA polymerase beta): biochemical pActivity 5.7

Compound: PD229516
